ITGA8 (Homo sapiens): relations recorded in MSigDB transcription factor motif sets

ITGA8 has its expression controlled by FOXA2; HSF1; HSF2; LHX3; MECOM; POU1F1; STAT4; STAT6; TAL1; TCF3; TCF4; VSX1; ZBTB18.